# Dendritic cell, Pancreatic islet

Organism: Mus musculus
Source: CellMarker 2.0
Tissue: Pancreatic islet
Condition: normal

Marker genes (1):
- Fcer1a (Fc receptor, IgE, high affinity I, alpha polypeptide): experiment (PMID 31740819)

Cell Ontology: CL:0000451
Papers: Fast, sensitive, and accurate integration of single cell data with Harmony. Nature methods 2019 (PMID 31740819)
